Organism: Homo sapiens
Source: miEAA, miRWalk GO mature

microRNAs (13):
hsa-let-7b-5p, hsa-miR-1-3p, hsa-miR-125b-5p, hsa-miR-134-5p, hsa-miR-16-5p, hsa-miR-23b-3p, hsa-miR-335-5p, hsa-miR-339-5p, hsa-miR-345-5p, hsa-miR-615-3p, hsa-miR-7-5p, hsa-miR-9-5p, hsa-miR-98-5p

microRNA set: GO0005324 long chain fatty acid transporter activity
